2X-121
Homo sapiens, DGIdb

Targets (4):
- PARP1 (poly(ADP-ribose) polymerase 1): inhibitor; ChEMBL, TTD
- PARP2 (poly(ADP-ribose) polymerase 2): inhibitor; ChEMBL
- TNKS (tankyrase): inhibitor; ChEMBL, TTD
- TNKS2 (tankyrase 2): inhibitor; ChEMBL
